Organism: Schizosaccharomyces pombe
Source: PomBase single-locus phenotype annotations

Genes whose perturbation gives this phenotype (2):
- ssp1 (calcium/calmodulin-dependent (CaMKK) protein kinase Ssp1): ssp1delta (deletion, Western blot assay) PMID:25639242
- zfs1 (zinc finger protein): zfs1delta100-201 (partial_amino_acid_deletion, Not assayed or wild type, Western blot assay) PMID:29084823

Further genes annotated to more specific terms (1):
- lsg1 (Lsk1 complex gamma subunit lsg1)

Phenotype: abolished protein phosphorylation during nitrogen starvation
A cellular process phenotype in which the phosphorylation of one or more specific proteins, or of specific protein sites, does not occur when the cell is subject to nitrogen starvation.
Identifier: FYPO:0005036
Synonyms: abolished protein phosphorylation during cellular response to nitrogen starvation; abolished protein phosphorylation during nitrogen deprivation; protein phosphorylation abolished during nitrogen starvation
Parent terms: is a abolished protein phosphorylation; is a abnormal protein phosphorylation during nitrogen starvation
Child terms with annotated genes: abolished phosphorylation of RNA polymerase II C-terminal domain serine 2 residues during nitrogen starvation (1)
